# pilus assembly

Organism: Escherichia coli K-12
Source: Gene Ontology annotations
Aspect: biological process
Evidence codes: EXP inferred from experiment; IDA direct assay; IEA electronic annotation; IMP mutant phenotype

The assembly from its constituent parts of a pilus, a short filamentous structure of bacterial cell, flagella-like in structure and generally present in many copies. Pili are variously involved in transfer of nucleic acids, adherence to surfaces, and formation of pellicles. Is required for bacterial conjugation, or can play a role in adherence to surfaces (when it is called a fimbrium), and in the formation of pellicles.

Genes annotated directly (5):
- fimD (type I fimbriae usher protein): acts upstream of or within, IDA PMID:18369105 | involved in, IEA
- fimF (type 1 fimbriae minor subunit FimF): acts upstream of or within, EXP PMID:1355769
- fimI (putative fimbrial protein FimI): acts upstream of or within, IMP PMID:12897022
- ybgD (putative fimbrial protein YbgD): involved in, IMP PMID:20345943
- ybjN (protein YbjN): involved in, IMP PMID:21980417

Genes annotated directly: involved in, IEA (8):
elfC, htrE, sfmD, ybgQ, ydeT, yehB, yhcD, yraJ

Further genes annotated to more specific terms (4):
- csgE (curli assembly component CsgE)
- csgG (curli secretion channel)
- csgF (curli assembly component CsgF)
- csgB (curlin, minor subunit)

Identifier: GO:0009297
Synonyms: pilus formation
Parent terms: is a cell projection assembly; is a pilus organization
Child terms with annotated genes: curli assembly (4)
